Organism: Homo sapiens
Source: Alliance of Genome Resources disease annotations
Evidence codes: IAGP association of genotype and phenotype; IEA electronic annotation

Associated genes (1):
- CYP27B1 (cytochrome P450 family 27 subfamily B member 1): implicated, IAGP | implicated via orthology, IEA based on Cyp27b1 (Rno)

Disease: vitamin D-dependent rickets type 1A
A vitamin D-dependent rickets that is characterized by abnormally low levels of calcitriol and that has material basis in mutation in the gene encoding 25-hydroxyvitamin D3-1-alpha-hydroxylase (CYP27B1) on chromosome 12q13.
Identifier: DOID:0080886
Synonyms: 1-alpha, 25-hydroxyvitamin D3 deficiency, selective; 1-alpha-hydroxylase deficiency; 25-Hydroxycholecalciferol-1-Hydroxylase Deficiency; CYP27B1-RELATED CONDITION; PDDR1A; PDDR IA
Parent terms: is a autosomal recessive disease; is a vitamin D-dependent rickets
